BMY-7378
Homo sapiens, Probes & Drugs

Targets (23):
- HTR2A (5-hydroxytryptamine receptor 2A): biochemical pActivity 6.31
- DRD2 (dopamine receptor D2): biochemical pActivity 7.85
- ADRA2C (adrenoceptor alpha 2C): biochemical pActivity 5.98
- CYP3A4 (cytochrome P450 family 3 subfamily A member 4): biochemical pActivity 4.55
- DRD3 (dopamine receptor D3): biochemical pActivity 8.51
- ADRA2A (adrenoceptor alpha 2A): biochemical pActivity 5.98
- CHRM1 (cholinergic receptor muscarinic 1): biochemical pActivity 4.88
- LMNA (lamin A/C): biochemical pActivity 5.2
- HTR1A (5-hydroxytryptamine receptor 1A): partial agonist; biochemical pActivity 7.4; cellular pActivity 8.9
- DRD1 (dopamine receptor D1): biochemical pActivity 7.04
- ADRA2B (adrenoceptor alpha 2B): biochemical pActivity 5.98
- THPO (thrombopoietin): biochemical pActivity 5.1
- DRD5 (dopamine receptor D5): biochemical pActivity 7.04
- ADRA1B (adrenoceptor alpha 1B): biochemical pActivity 6.4
- ADRA1D (adrenoceptor alpha 1D): biochemical pActivity 6.4
- CYP1A2 (cytochrome P450 family 1 subfamily A member 2): biochemical pActivity 4.5
- DRD4 (dopamine receptor D4): biochemical pActivity 7.04
- MEN1 (menin 1): biochemical pActivity 4.93
- HTR3A (5-hydroxytryptamine receptor 3A): biochemical pActivity 6.0
- HTR2C (5-hydroxytryptamine receptor 2C): biochemical pActivity 6.31
- HTR2B (5-hydroxytryptamine receptor 2B): biochemical pActivity 6.31
- KMT2A (lysine methyltransferase 2A): biochemical pActivity 4.93
- ADRA1A (adrenoceptor alpha 1A): biochemical pActivity 6.4
